# 1-(4-iodo-2,5-dimethoxyphenyl)propan-2-amine binding

Organism: Canis lupus familiaris
Source: Gene Ontology annotations
Aspect: molecular function
Evidence codes: IEA electronic annotation

Binding to the amine 1-(4-iodo-2,5-dimethoxyphenyl)propan-2-amine, a serotonin receptor agonist that can act as a psychedelic drug.

Genes annotated directly (1):
- HTR2C (5-hydroxytryptamine receptor 2C): enables, IEA

Identifier: GO:0071886
Synonyms: (+/-)2-(4-iodo-2,5-dimethoxy-phenyl)-1-methyl-ethylamine binding; 1-(4-iodo-2,5-dimethoxyphenyl)-2-aminopropane binding; 4-iodo-2,5-dimethoxyphenylisopropylamine binding
Parent terms: is a amine binding
